Laryngeal calcification
Homo sapiens, Human Phenotype Ontology gene annotations

Calcification (abnormal deposits of calcium) in the laryngeal tissues.

Identifier: HP:0008754
Synonyms: Laryngeal calcifications
Parent terms: is a Ectopic calcification; is a Abnormal larynx morphology

Genes with this phenotype in their diseases (3):
- ARSL (arylsulfatase L): Brachytelephalangic chondrodysplasia punctata (ORPHA:79345, occasional)
- LBR (lamin B receptor): Greenberg dysplasia (OMIM:215140, 2/2)
- PTH1R (parathyroid hormone 1 receptor): chondrodysplasia Blomstrand type (OMIM:215045)
